# sphingosine biosynthetic process

Organism: Homo sapiens
Source: miEAA, miRPathDB GO Biological process mature

microRNAs (1):
- hsa-miR-1302
